Organism: Homo sapiens
Source: Enrichr library lncHUB lncRNA Co-Expression
Set type: genes whose expression correlates most with the named gene across public RNA-seq samples
Resource: https://amp.pharm.mssm.edu/lnchub/

Genes (100):
- PPP1R16A (protein phosphatase 1 regulatory subunit 16A)
- POLR2J (RNA polymerase II subunit J)
- CHCHD10 (coiled-coil-helix-coiled-coil-helix domain containing 10)
- NUAK2 (NUAK family kinase 2)
- KCNK15 (potassium two pore domain channel subfamily K member 15)
- SIRT5 (sirtuin 5)
- HSD17B8 (hydroxysteroid 17-beta dehydrogenase 8)
- ZNHIT1 (zinc finger HIT-type containing 1)
- NPR1 (natriuretic peptide receptor 1)
- LIPT2 (lipoyl(octanoyl) transferase 2)
- MMAB (metabolism of cobalamin associated B)
- PARS2 (prolyl-tRNA synthetase 2, mitochondrial)
- COA4 (cytochrome c oxidase assembly factor 4 homolog)
- C22orf15 (chromosome 22 open reading frame 15)
- TMEM35B (transmembrane protein 35B)
- UQCC5 (ubiquinol-cytochrome c reductase complex assembly factor 5)
- TIMM17B (translocase of inner mitochondrial membrane 17B)
- C1orf50 (chromosome 1 open reading frame 50)
- PRELID1 (PRELI domain containing 1)
- CLDND2 (claudin domain containing 2)
- NDUFA1 (NADH:ubiquinone oxidoreductase subunit A1)
- NPFFR1 (neuropeptide FF receptor 1)
- PCBD1 (pterin-4 alpha-carbinolamine dehydratase 1)
- NDUFB3 (NADH:ubiquinone oxidoreductase subunit B3)
- F8A3 (coagulation factor VIII associated 3)
- DNAJC30 (DnaJ heat shock protein family (Hsp40) member C30)
- ABHD1 (abhydrolase domain containing 1)
- ZNF579 (zinc finger protein 579)
- NDUFB11 (NADH:ubiquinone oxidoreductase subunit B11)
- C1orf53 (chromosome 1 open reading frame 53)
- C1D (C1D nuclear receptor corepressor)
- VDAC2 (voltage dependent anion channel 2)
- UXT (ubiquitously expressed prefoldin like chaperone)
- NDUFB7 (NADH:ubiquinone oxidoreductase subunit B7)
- SMIM2 (small integral membrane protein 2)
- CEBPB (CCAAT enhancer binding protein beta)
- HDHD3 (haloacid dehalogenase like hydrolase domain containing 3)
- CHCHD5 (coiled-coil-helix-coiled-coil-helix domain containing 5)
- DPM3 (dolichyl-phosphate mannosyltransferase subunit 3, regulatory)
- COX5B (cytochrome c oxidase subunit 5B)
- RILP (Rab interacting lysosomal protein)
- PAM16 (presequence translocase associated motor 16)
- ATP5MK (ATP synthase membrane subunit k)
- MIX23 (mitochondrial matrix import factor 23)
- TMEM223 (transmembrane protein 223)
- MCRIP2 (MAPK regulated corepressor interacting protein 2)
- ATP5MF (ATP synthase membrane subunit f)
- RARRES2 (retinoic acid receptor responder 2)
- RNF5 (ring finger protein 5)
- F8A1 (coagulation factor VIII associated 1)
- DOK7 (docking protein 7)
- MRPL22 (mitochondrial ribosomal protein L22)
- AGBL5 (AGBL carboxypeptidase 5)
- GLOD5 (glyoxalase domain containing 5)
- CTU1 (cytosolic thiouridylase subunit 1)
- UFSP1 (UFM1 specific peptidase 1)
- STPG3 (sperm-tail PG-rich repeat containing 3)
- BOLA3 (bolA family member 3)
- TMEM160 (transmembrane protein 160)
- ALKBH7 (alkB homolog 7, RNA demethylase)
- CFAP68 (cilia and flagella associated protein 68)
- F8A2 (coagulation factor VIII associated 2)
- TMEM238 (transmembrane protein 238)
- CCDC73 (coiled-coil domain containing 73)
- SMIM26 (small integral membrane protein 26)
- C19orf33 (chromosome 19 open reading frame 33)
- FOLR1 (folate receptor alpha)
- TMEM14B (transmembrane protein 14B)
- KLHL14 (kelch like family member 14)
- BBLN (bublin coiled coil protein)
- HINT2 (histidine triad nucleotide binding protein 2)
- NDUFB9 (NADH:ubiquinone oxidoreductase subunit B9)
- ATP5F1C (ATP synthase F1 subunit gamma)
- MRPL33 (mitochondrial ribosomal protein L33)
- NDUFA3 (NADH:ubiquinone oxidoreductase subunit A3)
- TMEM139 (transmembrane protein 139)
- WT1 (WT1 transcription factor)
- COX7B (cytochrome c oxidase subunit 7B)
- TATDN1 (TatD DNase domain containing 1)
- MYL5 (myosin light chain 5)
- DNPH1 (2'-deoxynucleoside 5'-phosphate N-hydrolase 1)
- SDHD (succinate dehydrogenase complex subunit D)
- HIGD2A (HIG1 hypoxia inducible domain family member 2A)
- FTCDNL1 (formiminotransferase cyclodeaminase N-terminal like)
- NDUFAF8 (NADH:ubiquinone oxidoreductase complex assembly factor 8)
- TMEM179B (transmembrane protein 179B)
- RPL39 (ribosomal protein L39)
- ZNF503 (zinc finger protein 503)
- ATP5ME (ATP synthase membrane subunit e)
- RNF181 (ring finger protein 181)
- CATSPERH (catsper channel auxiliary subunit eta)
- COMTD1 (catechol-O-methyltransferase domain containing 1)
- NOP16 (NOP16 nucleolar protein)
- EMC6 (ER membrane protein complex subunit 6)
- NDUFS8 (NADH:ubiquinone oxidoreductase core subunit S8)
- IFITM3 (interferon induced transmembrane protein 3)
- OST4 (oligosaccharyltransferase complex subunit 4, non-catalytic)
- TMCO6 (transmembrane and coiled-coil domains 6)
- C8orf82 (chromosome 8 open reading frame 82)
- DUSP23 (dual specificity phosphatase 23)

Gene list: LINC01186
